microRNA set: SWI/SNF superfamily-type complex (GO:0070603)
Species: Mus musculus
Database: miEAA, GO Annotations indirect mature

microRNAs (60):
- mmu-miR-223-3p
- mmu-miR-743a-3p
- mmu-miR-7116-3p
- mmu-miR-335-3p
- mmu-miR-541-5p
- mmu-miR-466l-5p
- mmu-miR-466d-5p
- mmu-miR-34b-5p
- mmu-miR-142a-3p
- mmu-miR-297b-3p
- mmu-miR-466p-5p
- mmu-miR-181a-5p
- mmu-miR-669m-3p
- mmu-miR-7650-3p
- mmu-miR-466i-3p
- mmu-miR-1187
- mmu-miR-466k
- mmu-miR-546
- mmu-miR-129-5p
- mmu-let-7b-5p
- mmu-miR-19b-3p
- mmu-miR-346-5p
- mmu-miR-466a-5p
- mmu-miR-33-5p
- mmu-miR-466n-3p
- mmu-miR-329-3p
- mmu-miR-6951-3p
- mmu-miR-181b-5p
- mmu-miR-467f
- mmu-miR-466e-3p
- mmu-miR-690
- mmu-miR-7b-5p
- mmu-miR-9-5p
- mmu-miR-466a-3p
- mmu-miR-362-5p
- mmu-miR-206-3p
- mmu-miR-466f-3p
- mmu-miR-425-5p
- mmu-miR-1198-5p
- mmu-miR-511-3p
- mmu-miR-362-3p
- mmu-miR-122-5p
- mmu-miR-340-5p
- mmu-miR-467g
- mmu-miR-136-5p
- mmu-miR-17-5p
- mmu-miR-743b-3p
- mmu-miR-181d-5p
- mmu-miR-1a-3p
- mmu-miR-466d-3p
- mmu-miR-543-3p
- mmu-miR-377-3p
- mmu-miR-466e-5p
- mmu-miR-30e-5p
- mmu-miR-466i-5p
- mmu-miR-124-3p
- mmu-miR-297a-5p
- mmu-miR-324-3p
- mmu-miR-181c-5p
- mmu-miR-758-3p
